GO term: glyceraldehyde-3-phosphate metabolic process
Species: Drosophila melanogaster
Database: Gene Ontology annotations
Description: The chemical reactions and pathways involving glyceraldehyde-3-phosphate, an important intermediate in glycolysis.
Identifier: GO:0019682
Synonyms: glyceraldehyde 3-phosphate metabolic process; glyceraldehyde 3-phosphate metabolism; glyceraldehyde-3-phosphate metabolism
Parent terms: is a aldehyde metabolic process; is a organophosphate metabolic process; is a carbohydrate derivative metabolic process
Child terms with annotated genes: pentose-phosphate shunt, non-oxidative branch (5); glyceraldehyde-3-phosphate biosynthetic process (1)
Aspect: biological process
Evidence codes: IDA direct assay; IEA electronic annotation; IGI genetic interaction; IMP mutant phenotype

Genes annotated directly (5):
- Ald1 (Aldolase 1): involved in, IDA PMID:8537310
- CG9010 (uncharacterized protein): involved in, IEA
- Gapdh1 (Glyceraldehyde 3 phosphate dehydrogenase 1): involved in, IGI with Gapdh2 PMID:2984203; IEA
- Gapdh2 (Glyceraldehyde 3 phosphate dehydrogenase 2): involved in, IGI with Gapdh1 PMID:2984203; IEA
- Tpi (Triose phosphate isomerase): involved in, IMP PMID:17159148

Further genes annotated to more specific terms (5):
CG5103 CG8036 Rpe Rpi Taldo
